Organism: Macaca mulatta
Source: Gene Ontology annotations
Aspect: biological process
Evidence codes: IBA biological aspect of ancestor; IEA electronic annotation

Genes annotated directly (1):
- MYO1E (myosin IE): involved in, IBA

Genes annotated directly: involved in, IEA (6):
- WT1 (WT1 transcription factor)
- PLCE1 (phospholipase C epsilon 1)
- EDNRA (endothelin receptor type A)
- HEYL (hes related family bHLH transcription factor with YRPW motif like)
- ENPEP (glutamyl aminopeptidase)
- PTPRO (protein tyrosine phosphatase receptor type O)

Further genes annotated to more specific terms (27):
ACTA2, BASP1, BMP4, CD34, COL4A3, COL4A4, EDN1, FOXC1, FOXJ1, HES1, JAG1, KLF15, LGR4, MAGI2, MTSS1, NOTCH1, NOTCH2, NPHS1, NPHS2, OSR1, PDGFRA, PDGFRB, PECAM1, PROM1, SULF1,
SULF2, TCF21

GO term: glomerulus development
The progression of the glomerulus over time from its initial formation until its mature state. The glomerulus is a capillary tuft which forms a close network with the visceral epithelium (podocytes) and the mesangium to form the filtration barrier and is surrounded by Bowman's capsule in nephrons of the vertebrate kidney. The glomerulus is part of the nephron and is restricted to one body segment.
Identifier: GO:0032835
Synonyms: glomerular development
Parent terms: is a animal gross anatomical part developmental process; part of nephron development
Child terms with annotated genes: glomerular basement membrane development (7); glomerular epithelium development (16); glomerulus vasculature development (13); glomerulus morphogenesis (6); metanephric glomerulus development (7)
